# NCIH157DM

Organism: Homo sapiens
Source: Harmonizome dataset DepMap CRISPR Gene Dependency
Set type: cell line
Association: gene-cell line associations by sensitivity of cell line to gene knockdown
Measurement: relative cell proliferation

Lung Squamous Cell Carcinoma cell line (Cancer Dependency Map)

Genes (299):
CUL5 SENP8 MAGEA10 DCUN1D5 ARIH2 RNF7 SMARCAL1 ZCCHC4 E2F8 UBE2F DCUN1D1 ESCO1 MFF TNFSF9 KLF10 RNF185 DOCK4 RECQL5 SLF1 MSANTD3 UBE2R2 SMARCA2 HIF1AN SLC35A1 PURG
ST6GALNAC6 ITPKB IFI44 PNPLA7 CPNE1 CALB2 LILRB3 SAMHD1 CCDC160 SOCS1 WNT9B TMEM270 HELZ2 LAMA4 ZFP91 DNAJC24 CFAP69 PRDX1 NQO1 NEB LRIF1 CD40 NAGS ASF1A CLDN17
KRTAP10-8 SGCE SEC61A2 COX14 FAM78B C1QTNF1 POR CMAS NRXN1 MEX3B SLC31A2 MAGEA6 SLC25A19 FABP1 UCMA STX6 DISC1 IVNS1ABP SLC48A1 DHRS13 IER3 NTF3 PAIP2 NFE2L2 ERI1
CYP3A43 DBX2 ZNF728 HPN CALCR ZNF112 OR5I1 CSGALNACT2 HDAC11 EDAR CEP162 MCAT GDF10 TMEM98 OR51E2 ALOX5AP CSAG1 PPP2R5C PRKD3 HOXD11 SLC6A1 DUSP5 UQCC6 PHF20 UQCC1
GNE SNX7 RIF1 ZFP90 MMP11 BMPER OR5AC2 PGP RGS19 TTYH2 RBL1 TACR1 NFU1 HACL2 IL9 CLUH ORAI2 YWHAG TEF CPLX2 TFB1M MYL6 CUTA CAPNS1 CXorf58
CTSF NDUFS6 TM2D2 SLC35C1 TMEM161B GCH1 NKAIN4 MRPL52 FILIP1 CHRNB2 LIPT1 REG4 TOR1B CASTOR2 LRP2 IFIT3 SPRY1 ASL KIF13A FLYWCH1 OR10K2 ZCWPW1 VWA5B2 SLC9A7 SEPTIN3
POLE4 MMP24 POLD4 YTHDC2 GOLM1 VAMP7 KCNAB3 SHF OR5M10 TRDMT1 PSG4 UGP2 SLC25A41 ZNF317 SREK1IP1 CLRN1 OR6A2 COBL TMEM266 CHTF18 BTBD10 UQCC2 PPP1CC CFH MEX3C
WDR53 LEMD2 SPAG4 NOA1 NEMF SERHL2 GBP5 LLGL1 BHLHE41 GCSH AGAP9 HSP90AA1 PCYT2 COX15 ATP1B3 HDAC8 AMOTL2 CEP85 ZBTB1 RBM12 RBFA CIMAP1C ARHGAP27 GNRH1 IBA57
PIWIL1 SLC16A8 TRMT6 TRAF6 AMBRA1 ZNHIT1 PDSS1 SDHA FLOT2 SCRT1 CEP55 NMNAT1 RNFT1 ENTR1 PJVK DNAJC2 PPIG IL9R PWWP2A BAIAP2L1 SHISAL2A ETAA1 OR2H2 KRTAP20-1 IVD
ID4 ESRP2 FAM222B ASPM OR5L2 P2RX7 MRPS18C AIP PRKAR2A RNF115 COA6 DNAJC4 PILRB GTF2A1L LCE3D ATF7 IGIP MAPK8 UBL7 EXOC7 MIPEP LELP1 ERICH5 OSR1 AASDHPPT
CARMIL2 SEC14L4 NEK5 USH1G PRRC2C MRPL40 GGCX SREK1 ARMC5 NOMO2 RRAGC FMO1 LCMT1 NDUFS7 CA5B DIPK1A CFDP1 ISCA1 RMND1 RAB3IP CHRNA5 TAF11 GPX8 UBD FLII
USP17L10 PROK2 PKP1 CREB1 TFF2 UBQLNL OR5K4 KAZALD1 LMNB1 OR5H15 GPHN ERAL1 CHIC2 GPX2 EDN3 UVRAG ESCO2 NRL ZFP36L1 TRIM46 GOSR1 LILRA5 CEMIP2 MKI67

Link: https://depmap.org/portal/cell_line/ACH-000921
